Organism: Caenorhabditis elegans
Source: Gene Ontology annotations
Aspect: biological process
Evidence codes: IMP mutant phenotype

Genes annotated directly (7):
- csn-3 (COP9 signalosome complex subunit 3): involved in, IMP PMID:12781129
- csn-5 (COP9 signalosome complex subunit 5): involved in, IMP PMID:12781129
- csn-6 (COP9 signalosome complex subunit 6): involved in, IMP PMID:12781129
- cif-1 (COP9/Signalosome and eIF3 complex-shared subunit 1): involved in, IMP PMID:12781129
- csn-2 (COP9 signalosome complex subunit 2): involved in, IMP PMID:12781129
- csn-1 (COP9 signalosome complex subunit 1): involved in, IMP PMID:12781129
- csn-4 (COP9 signalosome complex subunit 4): involved in, IMP PMID:12781129

Complexes and other annotated entities (1):
- COP9 signalosome complex: involved in, IMP PMID:12781129

Further genes annotated to more specific terms (16):
- cpi-2 (Cystatin cpi-2)
- fem-3 (Sex-determination protein fem-3)
- lin-41 (Protein lin-41)
- vha-19 (V-type proton ATPase subunit S1)
- fog-3 (Anti-proliferative protein domain-containing protein)
- mag-1 (Protein mago nashi homolog)
- sig-7 (Peptidyl-prolyl cis-trans isomerase sig-7)
- simr-1 (Protein simr-1)
- rnp-4 (RNA-binding protein rnp-4)
- oma-1 (CCCH-type zinc finger protein oma-1)
- atx-2 (Ataxin-2 homolog;Sm domain-containing protein)
- rnp-1 (RNA-binding protein rnp-1)
- gld-1 (Female germline-specific tumor suppressor gld-1)
- unc-13 (Phorbol ester/diacylglycerol-binding protein unc-13;Protein kinase C)
- oma-2 (CCCH-type zinc finger protein oma-2)
- gck-1 (Germinal center kinase 1;non-specific serine/threonine protein kinase)

GO term: regulation of oogenesis
Any process that modulates the frequency, rate or extent of oogenesis.
Identifier: GO:1905879
Synonyms: regulation of ovum development
Parent terms: is a regulation of multicellular organismal process; is a regulation of cell development; is a regulation of reproductive process
Regulates: regulates oogenesis
Child terms with annotated genes: regulation of oocyte development (13); positive regulation of oogenesis (3)
